# U2 snRNA binding

Organism: Candida parapsilosis CDC317
Source: Gene Ontology annotations
Aspect: molecular function
Evidence codes: IEA electronic annotation

Binding to a U2 small nuclear RNA (U2 snRNA).

Genes annotated directly: enables, IEA (7):
CPAR2_700210, SNP3, CPAR2_702830, CPAR2_100580, LSM6, CPAR2_502040, SMX4

Identifier: GO:0030620
Parent terms: is a snRNA binding
